Ribose-5-phosphate Isomerase Deficiency
Mus musculus, SMPDB, Enrichment Map gene sets

Identifier: SMP0000519
Note: members projected from human orthologs

Genes (15):
Aldoa Dera Fbp1 G6pdx Gpi1 Pfkl Pgd Pgls Pgm1 Prps1l1 Rbks Rpe Rpia Taldo1 Tkt
